Organism: Homo sapiens
Source: miEAA, NPInter mature

microRNAs (2):
hsa-miR-145-3p, hsa-miR-5195-3p

microRNA set: RHBDD1
